# positive regulation of fibroblast growth factor receptor signaling pathway

Organism: Bos taurus
Source: Gene Ontology annotations
Aspect: biological process
Evidence codes: IBA biological aspect of ancestor; IEA electronic annotation; ISS sequence or structural similarity

Any process that activates or increases the frequency, rate or extent of fibroblast growth factor receptor signaling pathway activity.

Genes annotated directly (3):
- SMOC2 (SPARC related modular calcium binding 2): involved in, IEA
- DSTYK (dual serine/threonine and tyrosine protein kinase): involved in, ISS; IBA; IEA
- PRKD2 (protein kinase D2): involved in, IEA

Identifier: GO:0045743
Synonyms: positive regulation of FGF receptor signaling pathway; positive regulation of FGF receptor signalling pathway; positive regulation of FGFR signaling pathway; up regulation of fibroblast growth factor receptor signaling pathway; up-regulation of fibroblast growth factor receptor signaling pathway; upregulation of fibroblast growth factor receptor signaling pathway
Parent terms: is a positive regulation of signal transduction; is a regulation of fibroblast growth factor receptor signaling pathway
Regulates: positively regulates fibroblast growth factor receptor signaling pathway
